PTPRH (Homo sapiens): relations recorded in MSigDB transcription factor motif sets

PTPRH has its expression controlled by ELF1; HNF4A; JUN; SP1; SPI1.